Gene group: Endo-alpha mannosidases (GH99)
Species: Drosophila melanogaster
Database: FlyBase gene groups
Identifier: FBgg0001677
Parent terms: subgroup of Alpha-mannosidases (A-MAN)

Members (1):
- CG14015 (uncharacterized protein)
